# ATP metabolic process

Organism: Arabidopsis thaliana
Source: Gene Ontology annotations
Aspect: biological process
Evidence codes: IEA electronic annotation

The chemical reactions and pathways involving ATP, adenosine triphosphate, a universally important coenzyme and enzyme regulator.

Genes annotated directly: involved in, IEA (11):
- AT2G07698 (ATPase, F1 complex, alpha subunit protein)
- AT5G08670 (ATP synthase alpha/beta family protein)
- AT5G08680 (ATP synthase alpha/beta family protein)
- AT5G08690 (ATP synthase alpha/beta family protein)
- atp1 (ATPase subunit 1)
- atpA (ATP synthase CF1 alpha subunit)
- atpB (ATP synthase CF1 beta subunit)
- VAB1 (ATPase, V1 complex, subunit B protein)
- VAB2 (ATPase, V1 complex, subunit B protein)
- VAB3 (ATPase, V1 complex, subunit B protein)
- VHA-A (vacuolar ATP synthase subunit A)

Further genes annotated to more specific terms (86):
AT4G26390 TPI ATP3 PGK1 ENOC AT3G04050 PKP-BETA1 PFK5 ATP5 AT1G22170 AT5G08570 AT1G12000 AT1G51650 ATPQ GAPCP-2 MEE51 AT3G55650 iPGAM1 PDE345 atpF GAPC1 AT1G47845 AT3G49160 HXK2 VHA-A3
ATP6-1 PGM ATPD PFK3 HXK1 AT3G55810 FBA2 AT4G00895 AT1G76550 HKL1 AT5G47030 AT4G29480 AT5G63680 ATPC2 FBA7 HXK3 AT5G56350 PFK1 PARG2 PDE334 AT2G36580 FBA8 AT1G20950 PKp3 PKP-ALPHA
atp6-2 AtMg00040 AT4G26210 TEJ FBA5 ATP4 atpI FBA1 atpE PGI1 AT5G42740 iPGAM2 ATHXK4 PFK2 ATPC1 AT3G25960 VHA-A2 ENO1 GAPCP-1 PFK6 LOS2 AT1G56190 PFK7 AT3G52990 GAPC2
FBA4 atpH TIM VMA10 AT2G07741 atp9 HKL3 PGK AT2G19680 FBA6 PFK4

Identifier: GO:0046034
Synonyms: ATP metabolism
Parent terms: is a nucleoside triphosphate metabolic process; is a purine ribonucleotide metabolic process; is a purine ribonucleoside triphosphate metabolic process
Child terms with annotated genes: glycolytic process (58); ATP biosynthetic process (33); ATP generation from poly-ADP-D-ribose (2)
